Organism: Rattus norvegicus
Source: Gene Ontology annotations
Aspect: biological process
Evidence codes: IEA electronic annotation; IMP mutant phenotype; ISO sequence orthology

Genes annotated directly (3):
- Rag2 (recombination activating 2): involved in, IMP PMID:30206106
- C10h17orf99 (similar to human chromosome 17 open reading frame 99): involved in, IEA; ISO
- Gpr183 (G protein-coupled receptor 183): involved in, ISO

Further genes annotated to more specific terms (31):
Plcg2 Phf14 Enpp1 Taok3 Itm2a Il21 Muc19 Cdh17 Dock10 Dll1 Bcl3 Nkx2-3 Lgals8 Notch2 Lgals1 Itfg2 Ada Adam10 Irf8 Il6 Dock11 Stat3 Pou2af1 Nfkbiz Lfng
St3gal1 Ptk2b Spi1 Jmjd1c Cmtm7 Mfng

GO term: mature B cell differentiation involved in immune response
The process in which a naive B cell acquires the specialized features of a mature or memory B cell during an immune response.
Identifier: GO:0002313
Parent terms: is a B cell activation involved in immune response; is a mature B cell differentiation
Child terms with annotated genes: germinal center B cell differentiation (9); marginal zone B cell differentiation (11); follicular B cell differentiation (4); plasma cell differentiation (9); memory B cell differentiation (1)
